Organism: Drosophila melanogaster
Source: Alliance of Genome Resources curated wild-type expression

Genes expressed here (61):
- drk (downstream of receptor kinase): (adult stage, immunohistochemistry) PMID:24035392; (adult stage, immunohistochemistry) PMID:10454371
- Eaat2 (Excitatory amino acid transporter 2): (adult stage, in situ reporter) PMID:21484805
- sNPF (short neuropeptide F precursor): (adult stage, immunohistochemistry) PMID:18205208
- Mef2 (Myocyte enhancer factor 2): (adult stage, in situ reporter) PMID:18395827
- dnc (dunce): (adult stage, in situ reporter) PMID:28076795
- Oamb (Octopamine receptor in mushroom bodies): (adult stage, immunohistochemistry) PMID:10454371
- dac (dachshund): (adult stage, in situ reporter) PMID:10821764
- CG1640 (uncharacterized protein): (adult stage, in situ reporter)
- Nmdar1 (NMDA receptor 1): (day 10 of adulthood, immunohistochemistry) PMID:20370889; (adult stage, immunohistochemistry) PMID:17982450
- Tab2 (TAK1-associated binding protein 2): (adult stage, in situ reporter) PMID:18395827
- Ca-alpha1T (Ca[2+]-channel protein alpha[[1]] subunit T): (adult stage, in situ reporter) PMID:26647714
- neur (neuralized): (adult stage, in situ reporter) PMID:18395827
- cpx (complexin): (adult stage, in situ reporter)
- Pka-C1 (Protein kinase, cAMP-dependent, catalytic subunit 1): (adult stage, immunohistochemistry) PMID:10454371
- Drep2 (DNA fragmentation factor-related protein 2): (adult stage, immunohistochemistry) PMID:25392983
- CG14207 (uncharacterized protein): (adult stage, in situ reporter)
- Ald1 (Aldolase 1): (adult stage, in situ reporter)
- Stat92E (Signal-transducer and activator of transcription protein at 92E): (adult stage, immunohistochemistry) PMID:21518857
- RhoGAP100F (Rho GTPase activating protein at 100F): (adult stage, immunohistochemistry) PMID:21715635
- Rdl (Resistant to dieldrin): (adult stage, immunohistochemistry) PMID:18093529
- gish (gilgamesh): (adult stage, immunohistochemistry) PMID:20826312
- nAChRalpha7 (nicotinic Acetylcholine Receptor alpha7): (adult stage, in situ reporter) PMID:21715635
- HDAC4 (Histone deacetylase 4): (adult stage, immunohistochemistry) PMID:24349558
- gb (genderblind): (adult stage, immunohistochemistry) PMID:18066061
- ple (pale): (adult stage, immunohistochemistry) PMID:19597562; (adult stage, in situ reporter) PMID:18395827; 1 more
- inaE (inactivation no afterpotential E): (adult stage, immunohistochemistry) PMID:33912677
- Atpalpha (Na pump alpha subunit): (adult stage, in situ reporter)
- NFAT (NFAT nuclear factor): (adult stage, in situ reporter) PMID:18395827
- Tdc2 (Tyrosine decarboxylase 2): (adult stage, in situ reporter) PMID:21206762
- Pka-R2 (Protein kinase, cAMP-dependent, regulatory subunit type 2): (adult stage, immunohistochemistry) PMID:10454371
- ey (eyeless): (adult stage, in situ reporter) PMID:18395827; (adult stage, in situ reporter) PMID:21715635; 1 more
- nemy (no extended memory): (adult stage, in situ reporter) PMID:19064935
- Optix (optix): (adult stage, in situ reporter) PMID:18395827
- rut (rutabaga): (adult stage, immunohistochemistry) PMID:10454371
- CG4829 (uncharacterized protein): (adult stage, in situ reporter)
- dlg1 (discs large 1): (adult stage, in situ reporter); (adult stage, immunohistochemistry) PMID:18501681
- 14-3-3zeta (14-3-3zeta): (adult stage, immunohistochemistry) PMID:10454371
- scb (scab): (adult stage, in situ reporter) PMID:18395827
- Rgk1 (Rad, Gem/Kir family member 1): (adult stage, immunohistochemistry) PMID:28416593
- SLC22A (SLC22A family member): (adult stage, immunohistochemistry) PMID:27146270
- Spn (Spinophilin): (adult stage, in situ reporter)
- fru (fruitless): (adult stage, in situ reporter) PMID:18395827
- Ras64B (Ras oncogene at 64B): (adult stage, in situ reporter) PMID:21949657
- NT1 (Neurotrophin 1): (adult stage, RNA in situ) PMID:19018662
- Gad1 (Glutamic acid decarboxylase 1): (adult stage, in situ reporter)
- Mip (Myoinhibiting peptide precursor): (adult stage, RNA in situ) PMID:26948873; (adult stage, in situ reporter) PMID:26948873; 1 more
- Alk (Anaplastic lymphoma kinase): (adult stage, in situ reporter) PMID:21949657; (adult stage, immunohistochemistry) PMID:21949657
- upd1 (unpaired 1): (adult stage, immunohistochemistry) PMID:21518857; (adult stage, in situ reporter) PMID:21518857
- orb2 (orb2): (adult stage, in situ reporter) PMID:23083740
- ChAT (Choline acetyltransferase): (adult stage, in situ reporter) PMID:18395827
- robo1 (roundabout 1): (adult stage, immunohistochemistry) PMID:18215236
- Nf1 (Neurofibromin 1): (adult stage, immunohistochemistry) PMID:21949657
- prt (portabella): (adult stage, immunohistochemistry) PMID:22017990
- mir-let7 (let-7): (pharate adult stage P8, in situ reporter) PMID:23160410; (pharate adult stage P13, in situ reporter) PMID:23160410
- Nmdar2 (NMDA receptor 2): (adult stage, immunohistochemistry) PMID:17982450
- ab (abrupt): (pharate adult stage P13, immunohistochemistry) PMID:23160410; (pharate adult stage P8, immunohistochemistry) PMID:23160410
- ptc (patched): (adult stage, immunohistochemistry) PMID:19635474; (adult stage, in situ reporter) PMID:18395827
- brp (bruchpilot): (adult stage, in situ reporter) PMID:21715635; (adult stage, immunohistochemistry) PMID:21715635
- scrib (scribble): (adult stage, in situ reporter) PMID:27263975; (adult stage, immunohistochemistry) PMID:27263975
- lncRNA:let7C (let-7 Complex): (pharate adult stage P8, in situ reporter) PMID:23160410; (pharate adult stage P13, in situ reporter) PMID:23160410
- Unc-115a (Uncoordinated 115a): (adult stage, in situ reporter)

Structure: calyx of adult mushroom body
Mushroom body calyx of the mature adult mushroom body.
Identifier: FBbt:00007385
Synonyms: adult calyx; adult MBC
Parent terms: is a mushroom body calyx; part of adult mushroom body
Child terms with annotated genes: adult mushroom body dorsal accessory calyx (8)
